Organism: Schizosaccharomyces pombe
Source: PomBase single-locus phenotype annotations

Genes whose perturbation gives this phenotype (1):
- pmt3 (small ubiquitin-like modifier pmt3): pmt3-KallR (amino_acid_mutation, Not assayed or wild type, Chromatin immunoprecipitation experiment) PMID:41330900

Phenotype: FYPO:0010023
Identifier: FYPO:0010023
